Organism: Arabidopsis thaliana
Source: Gene Ontology annotations
Aspect: cellular component
Evidence codes: IEA electronic annotation

Genes annotated directly (2):
- AT3G10860 (Cytochrome b-c1 complex, subunit 8 protein): part of, IEA
- AT5G05370 (Cytochrome b-c1 complex, subunit 8 protein): part of, IEA

Further genes annotated to more specific terms (143):
AT1G14450, AT1G15120, AT1G16700, AT1G32710, AT1G49140, AT1G51650, AT1G51980, AT1G52710, AT1G67350, AT1G67785, AT1G68680, AT1G76200, AT1G79010, AT1G80230, AT2G01090, AT2G02050, AT2G02510, AT2G07689, AT2G07695, At2g07695, AT2G07698, AT2G07707, AT2G07727, AT2G07741, AT2G07751,
AT2G07785, AT2G07786, AT2G19680, AT2G20360, AT2G27730, AT2G31490, AT2G33220, AT2G40765, AT2G42310, AT2G47690, AT3G03070, AT3G03100, AT3G06310, AT3G07480, AT3G08610, AT3G12260, AT3G15640, AT3G18410, AT3G27240, AT3G46430, AT3G52730, AT3G57785, AT3G62790, AT4G00585, AT4G02580,
AT4G16450, AT4G20150, AT4G26210, AT4G26965, AT4G28060, AT4G29480, AT4G30010, AT4G32470, AT5G08670, AT5G08680, AT5G08690, AT5G11770, AT5G13430, AT5G13440, AT5G14105, AT5G18800, AT5G25450, AT5G40810, AT5G47030, AT5G47570, AT5G47890, AT5G52840, AT5G57815, AT5G59613, AtMg00040,
atp1, ATP3, ATP4, ATP5, ATP6-1, atp6-2, atp8, atp9, atpA, atpB, ATPC1, ATPC2, atpE, atpF, atpH, atpI, ATPQ, CI51, CIB22, cox1, cox2, COX6B, EMB1467, FRO1, GAMMA CA1,
GAMMA CA2, GAMMA CA3, GAMMA CAL1, GAMMA CAL2, MEE4, MGP1, MPPalpha, MPPBETA, MT-CYB, MTACP-1, mtACP2, mtLPD1, mtLPD2, nad4, nad6, nad7, NAD9, ND1, ND2, ND5, ndhB, ndhK, OEP16-3, PDE334, PHB1,
PHB2, PHB3, PHB4, PHB6, PHB7, SDH1-1, SDH1-2, SDH2-1, SDH2-2, SDH2-3, SDH3-1, SDH3-2, SDH4, SDH5, SDH6, SDH7, SDH8, SHM2

GO term: respiratory chain complex
Any protein complex that is part of a respiratory chain.
Identifier: GO:0098803
Synonyms: respirasome
Parent terms: is a protein-containing complex
Child terms with annotated genes: proton-transporting ATP synthase complex (34); respiratory chain complex I (73); respiratory chain complex II (succinate dehydrogenase) (12); respiratory chain complex III (19); respiratory chain complex IV (11)
